# TSH

Organism: Rattus norvegicus
Source: NetPath, Enrichment Map gene sets
Note: members projected from human orthologs

Genes (22):
- Atp1a1 (ATPase Na+/K+ transporting subunit alpha 1)
- Calr (calreticulin)
- Canx (calnexin)
- Creb1 (cAMP responsive element binding protein 1)
- Gna11 (G protein subunit alpha 11)
- Gna12 (G protein subunit alpha 12)
- Gna13 (G protein subunit alpha 13)
- Gnai1 (G protein subunit alpha i1)
- Gnai2 (G protein subunit alpha i2)
- Gnai3 (G protein subunit alpha i3)
- Gnao1 (G protein subunit alpha o1)
- Gnaq (G protein subunit alpha q)
- Hspa5 (heat shock protein family A (Hsp70) member 5)
- Igf1r (insulin-like growth factor 1 receptor)
- Ikbkb (inhibitor of nuclear factor kappa B kinase subunit beta)
- Lep (leptin)
- Map2k3 (mitogen activated protein kinase kinase 3)
- Map2k6 (mitogen-activated protein kinase kinase 6)
- Mapk3 (mitogen activated protein kinase 3)
- Raf1 (Raf-1 proto-oncogene, serine/threonine kinase)
- Scrib (scribble planar cell polarity protein)
- Tshr (thyroid stimulating hormone receptor)
